# lobodontia

Organism: Rattus norvegicus
Source: Alliance of Genome Resources disease annotations
Evidence codes: IEA electronic annotation

A tooth disease characterized by supernumerary cusps and a single pyramid-shaped molar root that has material basis in heterozygous mutation in the ASCL5 gene on chromosome 1q32. Canines and premolars may show a tritubercular structure or prominent cusp tips.

Associated genes (1):
- Ascl5 (achaete-scute family bHLH transcription factor 5): implicated via orthology, IEA based on ASCL5 (Hsa)

Identifier: DOID:0070690
Synonyms: multiple conical teeth; Odd Shapes of Teeth
Parent terms: is a autosomal dominant disease; is a Tooth Abnormalities
